Organism: Macaca mulatta
Source: Gene Ontology annotations
Aspect: biological process
Evidence codes: IEA electronic annotation

Genes annotated directly (2):
- ANO6 (anoctamin 6): involved in, IEA
- F3 (coagulation factor III, tissue factor): involved in, IEA

GO term: activation of blood coagulation via clotting cascade
Any process that initiates the clotting cascade of blood coagulation, a cascade of plasma enzymes that is triggered following damage to blood vessels, leading to formation of a clot.
Identifier: GO:0002543
Synonyms: activation of clotting cascade
Parent terms: is a positive regulation of blood coagulation; part of acute inflammatory response
